Organism: Saccharomyces cerevisiae S288C
Source: Gene Ontology annotations
Aspect: molecular function
Evidence codes: IEA electronic annotation

Genes annotated directly (1):
- DUS1: enables, IEA

Further genes annotated to more specific terms (3):
DUS3, DUS4, SMM1

GO term: RNA dihydrouridine synthase activity
Catalysis of the reaction: RNA-uracil + NAD(P)+ = RNA-dihydrouridine + NAD(P)H + H+.
Identifier: GO:0106413
Parent terms: is a oxidoreductase activity, acting on the CH-CH group of donors, NAD or NADP as acceptor
Child terms with annotated genes: tRNA dihydrouridine synthase activity (4); mRNA dihydrouridine synthase activity (4)
